Organism: Mus musculus
Source: RegNetwork

Targets (128):
- 4930503B20Rik
- A830073O21Rik (RIKEN cDNA A830073O21 gene)
- Abca8b (ATP-binding cassette, sub-family A member 8b)
- Actn1 (actinin, alpha 1)
- Adgrg5 (adhesion G protein-coupled receptor G5)
- Ank3 (ankyrin 3, epithelial)
- Ankrd16 (ankyrin repeat domain 16)
- Anxa7 (annexin A7)
- Ap1s2 (adaptor-related protein complex 1, sigma 2 subunit)
- Asrgl1 (asparaginase like 1)
- Atp11a (ATPase, class VI, type 11A)
- Brd4 (bromodomain containing 4)
- C2cd2l (C2 calcium-dependent domain containing 2-like)
- Casp7 (caspase 7)
- Ccdc150 (coiled-coil domain containing 150)
- Ccdc93 (coiled-coil domain containing 93)
- Cd151 (CD151 antigen)
- Cd34 (CD34 antigen)
- Chd5 (chromodomain helicase DNA binding protein 5)
- Cnga1 (cyclic nucleotide gated channel alpha 1)
- Cops6 (COP9 signalosome subunit 6)
- Ctnnb1 (catenin beta 1)
- Cul2 (cullin 2)
- Dagla (diacylglycerol lipase, alpha)
- Dbndd2 (dysbindin domain containing 2)
- Dcc (DCC netrin 1 receptor)
- Dclk1 (doublecortin-like kinase 1)
- Ddhd1 (DDHD domain containing 1)
- Dedd2 (death effector domain-containing DNA binding protein 2)
- Dner (delta/notch-like EGF repeat containing)
- Dnm1l (dynamin 1-like)
- Dusp1 (dual specificity phosphatase 1)
- Elovl4 (ELOVL fatty acid elongase 4)
- Eps8l1 (EPS8 signaling adaptor L1)
- Erlin2 (ER lipid raft associated 2)
- Fam131a (family with sequence similarity 131, member A)
- Fbxl2 (F-box and leucine-rich repeat protein 2)
- Fgf7 (fibroblast growth factor 7)
- Fjx1 (four jointed box 1)
- Foxj2 (forkhead box J2)
- Fyn (Fyn proto-oncogene, Src family tyrosine kinase)
- Gabrb2 (gamma-aminobutyric acid type A receptor subunit beta 2)
- Gm5458 (predicted gene 5458)
- Gnpat (glyceronephosphate O-acyltransferase)
- Gopc (golgi associated PDZ and coiled-coil motif containing)
- Gpr63 (G protein-coupled receptor 63)
- Has2 (hyaluronan synthase 2)
- Hdac3 (histone deacetylase 3)
- Hivep3 (human immunodeficiency virus type I enhancer binding protein 3)
- Hnrnpd (heterogeneous nuclear ribonucleoprotein D)
- Hoxc6 (homeobox C6)
- Id2 (inhibitor of DNA binding 2)
- Ilf3 (interleukin enhancer binding factor 3)
- Itpr1 (inositol 1,4,5-trisphosphate receptor 1)
- Jag1 (jagged 1)
- Jph3 (junctophilin 3)
- Klhl2 (kelch-like 2, Mayven)
- Larp1b (La ribonucleoprotein 1B)
- Lin28a (lin-28 homolog A)
- Lingo1 (leucine rich repeat and Ig domain containing 1)
- Lipa (lipase A, lysosomal acid type)
- Lmx1a (LIM homeobox transcription factor 1 alpha)
- Lrba (LPS-responsive beige-like anchor)
- Ltbp2 (latent transforming growth factor beta binding protein 2)
- Map3k7 (mitogen-activated protein kinase kinase kinase 7)
- Mb21d2 (Mab-21 domain containing 2)
- Meis2 (Meis homeobox 2)
- Mier1 (MEIR1 treanscription regulator)
- Mpz (myelin protein zero)
- Myo5b (myosin VB)
- Nab1 (Ngfi-A binding protein 1)
- Nectin2 (nectin cell adhesion molecule 2)
- Nectin3 (nectin cell adhesion molecule 3)
- Nek5 (NIMA (never in mitosis gene a)-related expressed kinase 5)
- Nfat5 (nuclear factor of activated T cells 5)
- Nipsnap1 (nipsnap homolog 1)
- Nkx2-2 (NK2 homeobox 2)
- Nrxn3 (neurexin III)
- Nutf2 (nuclear transport factor 2)
- Pank1 (pantothenate kinase 1)
- Pcmt1 (protein-L-isoaspartate (D-aspartate) O-methyltransferase 1)
- Pgs1 (phosphatidylglycerophosphate synthase 1)
- Phox2b (paired-like homeobox 2b)
- Pikfyve (phosphoinositide kinase, FYVE type zinc finger containing)
- Pkp4 (plakophilin 4)
- Plch1 (phospholipase C, eta 1)
- Plxdc2 (plexin domain containing 2)
- Poglut1 (protein O-glucosyltransferase 1)
- Popdc2 (popeye domain containing 2)
- Ppp2r2a (protein phosphatase 2, regulatory subunit B, alpha)
- Rab31 (RAB31, member RAS oncogene family)
- Rasl11b (RAS-like, family 11, member B)
- Rchy1 (ring finger and CHY zinc finger domain containing 1)
- Retreg3 (reticulophagy regulator family member 3)
- Ripk2 (receptor (TNFRSF)-interacting serine-threonine kinase 2)
- Rmdn3 (regulator of microtubule dynamics 3)
- Rragb (Ras-related GTP binding B)
- Rtn4r (reticulon 4 receptor)
- Runx1t1 (RUNX1 translocation partner 1)
- Ryk (receptor-like tyrosine kinase)
- Sema5a (sema domain, seven thrombospondin repeats (type 1 and type 1-like), transmembrane domain (TM) and short cytoplasmic domain, (semaphorin) 5A)
- Senp2 (SUMO/sentrin specific peptidase 2)
- Sertad2 (SERTA domain containing 2)
- Sgtb (small glutamine-rich tetratricopeptide repeat (TPR)-containing, beta)
- Shc4 (SHC (Src homology 2 domain containing) family, member 4)
- Slc20a2 (solute carrier family 20, member 2)
- Slc7a6os (solute carrier family 7, member 6 opposite strand)
- Slk (STE20-like kinase)
- Sms (spermine synthase)
- Snca (synuclein, alpha)
- Sort1 (sortilin 1)
- Sppl2a (signal peptide peptidase like 2A)
- Spryd4 (SPRY domain containing 4)
- Stac3 (SH3 and cysteine rich domain 3)
- Supt6 (SPT6, histone chaperone and transcription elongation factor)
- Taf5l (TATA-box binding protein associated factor 5 like)
- Tet2 (tet methylcytosine dioxygenase 2)
- Tigd2 (tigger transposable element derived 2)
- Tmcc3 (transmembrane and coiled coil domains 3)
- Tnc (tenascin C)
- Tspan14 (tetraspanin 14)
- Ttn (titin)
- Wdr73 (WD repeat domain 73)
- Wnk3 (WNK lysine deficient protein kinase 3)
- Yipf7 (Yip1 domain family, member 7)
- Zbtb8b (zinc finger and BTB domain containing 8b)
- Zeb2 (zinc finger E-box binding homeobox 2)
- Zic3 (zinc finger protein of the cerebellum 3)

Regulator: mmu-miR-598-3p
